Organism: Homo sapiens
Source: Harmonizome dataset DisGeNET Gene-Phenotype Associations
Set type: phenotype
Association: gene-phenotype associations curated from genetic association studies
Measurement: genetic association by data aggregation from genome-wide association and other genetic association studies

Genes (7):
- ATRX (ATRX chromatin remodeler)
- CCN6 (cellular communication network factor 6)
- CKAP2L (cytoskeleton associated protein 2L)
- COL11A2 (collagen type XI alpha 2 chain)
- NKX3-2 (NK3 homeobox 2)
- PIK3R1 (phosphoinositide-3-kinase regulatory subunit 1)
- PTCH1 (patched 1)

Gene set: Enlarged Epiphyses
Increased size of epiphyses. (Human Phenotype Ontology, HP_0010580)
Link: https://www.disgenet.org/browser/0/1/0/C1833328
